Organism: Macaca mulatta
Source: Gene Ontology annotations
Aspect: molecular function
Evidence codes: IBA biological aspect of ancestor

Genes annotated directly (2):
- F7BC73: enables, IBA
- LOC711690 (prostaglandin reductase 1): enables, IBA

GO term: 2-alkenal reductase (NADPH) activity
Catalysis of the reaction: n-alkanal + NADP+ = alk-2-enal + NADPH + H+.
Identifier: GO:0035798
Synonyms: NADPH:2-alkenal alpha,beta-hydrogenase activity
Parent terms: is a 2-alkenal reductase [NAD(P)H] activity
